gene conversion at mating-type locus
Aspergillus nidulans FGSC A4, Gene Ontology annotations

The conversion of the mating-type locus from one allele to another resulting from the recombinational repair of a site-specific double-strand break at the mating-type locus with information from a silent donor sequence. There is no reciprocal exchange of information because the mating-type locus copies information from the donor sequence and the donor sequence remains unchanged.

Identifier: GO:0007534
Synonyms: strand invasion involved in gene conversion at mating-type locus
Parent terms: is a mitotic recombination; is a gene conversion; part of mating type switching
Aspect: biological process
Evidence codes: IEA electronic annotation

Genes annotated directly (1):
- ANIA_03619 (MRX complex DNA-binding subunit): involved in, IEA
